Set: Salivary gland cancer adult
Species: Homo sapiens
Database: Enrichr library Rare Diseases GeneRIF ARCHS4 Predictions
Set type: genes associated with a disease
Resource: https://www.ncbi.nlm.nih.gov/gene/about-generif

Genes (200):
ABCC1, ABL1, ACTN1, ACTN4, ADAM15, ADAM9, AKT1, AKT1S1, ANKRD52, ANO6, ANXA11, AP3D1, APH1A, ARHGEF11, ARHGEF2, ATP13A3, B4GALT5, BCAR1, BCL9L, BLTP2, CALR, CANT1, CAPN1, CAPN2, CAPNS1,
CARM1, CAST, CAVIN1, CD151, CD81, CDC42BPB, CDC42EP1, CENPB, CHMP4B, CHPF2, CKAP4, CLIC4, CLPTM1, CNOT12, CRIM1, CRTAP, CTNNA1, CTNND1, CYFIP1, DLST, DNM2, ECE1, EHD2, EHD4, EIF3B,
EIF4G1, ERF, ERGIC1, EXT1, FAM120A, FLII, FLNA, FLNB, FOSL2, FRMD6, FURIN, GALNT2, GANAB, GATAD2A, GCN1, GIPC1, GNB2, GNG12, GPR107, GRINA, HDGF, HDLBP, HMGXB3, HNRNPUL1, IER3,
INF2, INPPL1, INTS1, IRAK1, ISY1-RAB43, ITGB1, ITGB5, KDM5C, KIRREL1, LAMB2, LAMC1, LAMP1, LASP1, LIMA1, LMNA, LRP10, LRRC59, MAFK, MAP3K6, MAPKAP1, MAPKAPK2, MGAT1, MGAT4B, MICALL1, MINK1,
MLEC, MMP14, MOGS, MRC2, MVP, MYH9, MYO1C, MYO1E, MYO9B, MYOF, NACC1, NBL1, NCOR2, NDST1, NECTIN2, NFE2L1, NIBAN2, NOP9, NOTCH2, NUCB1, OGFR, OSMR, P4HB, PACSIN2, PALM2AKAP2,
PHRF1, PICALM, PIEZO1, PKM, PLCB3, PLEKHM2, PLOD3, PLXNB2, PLXND1, PPARD, PRKCSH, PRRC2A, PTBP1, PVR, PXDC1, PXN, RAB11FIP5, RAB35, RAB5C, RAD23B, RARG, RHOC, RPS6KA4, RRAS, RRBP1,
SBNO2, SCAF1, SDC4, SDF4, SEC16A, SEC61A1, SELENON, SEPTIN9, SERPINH1, SHC1, SLC12A4, SLC39A7, SLC4A2, SLC7A1, SLC9A1, SMG5, SMTN, SNX33, SNX9, SPSB1, SQSTM1, SUPT6H, SURF4, SZRD1, TAOK2,
TFE3, TICAM1, TIMP2, TJP2, TLN1, TM9SF3, TMBIM1, TMEM127, TMEM214, TMEM63B, TNIP1, TPD52L2, TPM4, TRAF7, TRIM25, TRIP10, TRIP12, TSPAN4, U2AF2, UBE2Z, UPF1, WDR1, YKT6, ZC3H7B, ZDHHC5
